Set: base-excision repair, AP site formation
Species: Homo sapiens
Database: Harmonizome dataset GO Biological Process Annotations 2023
Description: The formation of an AP site, a deoxyribose sugar with a missing base, by DNA glycosylase which recognizes an altered base in DNA and catalyzes its hydrolytic removal. This sugar phosphate is the substrate recognized by the AP endonuclease, which cuts the DNA phosphodiester backbone at the 5' side of the altered site to leave a gap which is subsequently repaired. (Gene Ontology, GO_0006285)
Link: http://amigo.geneontology.org/amigo/term/GO_0006285
Set type: biological process
Association: gene-biological process associations from curated gene annotations
Measurement: association by literature curation

Genes (12):
- MPG (N-methylpurine DNA glycosylase)
- NEIL3 (nei like DNA glycosylase 3)
- TDG (thymine DNA glycosylase)
- SMUG1 (single-strand-selective monofunctional uracil-DNA glycosylase 1)
- UNG (uracil DNA glycosylase)
- NEIL2 (nei like DNA glycosylase 2)
- MBD4 (methyl-CpG binding domain 4, DNA glycosylase)
- OGG1 (8-oxoguanine DNA glycosylase)
- NTHL1 (nth like DNA glycosylase 1)
- NEIL1 (nei like DNA glycosylase 1)
- ERCC5 (ERCC excision repair 5, endonuclease)
- MUTYH (mutY DNA glycosylase)
